GO term: G2/M transition of mitotic cell cycle
Species: Danio rerio
Database: Gene Ontology annotations
Description: The mitotic cell cycle transition by which a cell in G2 commits to M phase. The process begins when the kinase activity of M cyclin/CDK complex reaches a threshold high enough for the cell cycle to proceed. This is accomplished by activating a positive feedback loop that results in the accumulation of unphosphorylated and active M cyclin/CDK complex.
Identifier: GO:0000086
Synonyms: mitotic G2/M transition
Parent terms: is a mitotic cell cycle phase transition; is a cell cycle G2/M phase transition
Aspect: biological process
Evidence codes: IBA biological aspect of ancestor; IMP mutant phenotype; ISS sequence or structural similarity

Genes annotated directly (1):
- ticrr (TopBP1-interacting, checkpoint, and replication regulator): acts upstream of or within, IMP PMID:20080954

Genes annotated directly: involved in, IBA (6):
cdc25b cdc25d cdk14 cdk6 cdk10 brsk2b

Genes annotated directly: involved in, ISS (4):
ensaa, fbxl15, kdm8, mastl
